# BL6794 (XPA)

Organism: Homo sapiens
Source: Harmonizome dataset NURSA Protein Complexes
Set type: protein complex
Association: protein-protein complex associations by identification of protein in complex recovered using IP-MS
Measurement: protein complex by immuno-precipitation followed by mass spectrometry

Genes (103):
AADAT, ACTG1, C12orf43, CCT4, CFAP47, CRBN, DAAM2, DCD, DDX17, DDX21, DDX39A, DDX5, DENND4C, DNAH5, DSG1, DSP, EEF1A1, EEF1A2, EIF3C, EIF4A1, EIF4A2, ELL2, FGB, FLNA, GBF1,
GTF2I, H2AC7, HMMR, HNRNPC, HNRNPM, HNRNPU, HSP90AA1, HSP90AB1, HSPA1B, HSPA2, HSPA5, HSPA6, HSPA8, HSPB1, HTT, JUP, KCNK16, KIF5B, LMNA, LOC645321, MAD1L1, MATR3, MDC1, MGA, MKI67,
MVP, MYBBP1A, NAP1L4, NKAIN3, NPM1, NUCLEOLIN, NUMA1, PARP1, PCBP1, PKP1, PLIN3, POLDIP3, PTBP1, RACK1, RAVER1, RBBP7, RBM39, RFC4, RFC5, ROS1, RPL13, RPL13A, RPL18, RPL24, RPL6,
RPL7, RPL7A, RPL8, RPLP0, RPS8, RUVBL2, SACK1D, SEC31A, SRRM2, SYNCRIP, TARDBP, TOP2A, TOP2B, TRIM72, TRIP13, TUBA1C, TUBA3E, TUBB, TUBB2A, TUBB4B, TUBB6, TUBB7P, U2AF2, UBA52, UBQLN4,
VIM, XPA, XPO1
